GO term: ovulation cycle
Species: Gallus gallus
Database: Gene Ontology annotations
Description: The type of sexual cycle seen in females, often with physiologic changes in the endometrium that recur at regular intervals during the reproductive years.
Identifier: GO:0042698
Parent terms: is a rhythmic process; is a multicellular organismal reproductive process
Child terms with annotated genes: ovulation cycle process (9)
Aspect: biological process
Evidence codes: IEA electronic annotation

Genes annotated directly (1):
- BMPR1B (bone morphogenetic protein receptor type 1B): involved in, IEA

Further genes annotated to more specific terms (9):
- INHBA (inhibin beta A subunit)
- SLIT3 (slit guidance ligand 3)
- FZD4 (frizzled class receptor 4)
- TGFB1 (transforming growth factor beta 1)
- LHCGR (luteinizing hormone/choriogonadotropin receptor)
- SLIT2 (slit guidance ligand 2)
- FSHR (follicle stimulating hormone receptor)
- NRIP1 (nuclear receptor interacting protein 1)
- FSHB (follicle stimulating hormone beta subunit)
